Decreased resting energy expenditure
Homo sapiens, DisGeNET, all sources

UMLS: C4022947
Class: Finding

Score 0.1 to 0.3 (12):
- ADRB2 (adrenoceptor beta 2)
- ADRB3 (adrenoceptor beta 3)
- AGRP (agouti related neuropeptide)
- ENPP1 (ectonucleotide pyrophosphatase/phosphodiesterase 1)
- POMC (proopiomelanocortin)
- PPARG (peroxisome proliferator activated receptor gamma)
- UCP3 (uncoupling protein 3)
- NR0B2 (nuclear receptor subfamily 0 group B member 2)
- CARTPT (CART prepropeptide)
- SDC3 (syndecan 3)
- GHRL (ghrelin and obestatin prepropeptide)
- NGLY1 (N-glycanase 1)
